Organism: Escherichia coli K-12
Source: Gene Ontology annotations
Aspect: biological process
Evidence codes: IEA electronic annotation

Genes annotated directly (1):
- nnr (NAD(P)HX epimerase/NAD(P)HX dehydratase): involved in, IEA

Further genes annotated to more specific terms (42):
- fbaA (fructose-bisphosphate aldolase class II)
- nadA (quinolinate synthase)
- zwf (NADP(+)-dependent glucose-6-phosphate dehydrogenase)
- nadB (L-aspartate oxidase)
- gpmM (2,3-bisphosphoglycerate-independent phosphoglycerate mutase)
- rpiB (allose-6-phosphate isomerase/ribose-5-phosphate isomerase B)
- phnN (ribose 1,5-bisphosphate phosphokinase)
- nudC (RNA decapping hydrolase)
- sgcE (putative epimerase SgcE)
- nadE (NH3-dependent NAD(+) synthetase)
- tktB (transketolase 2)
- pfkA (6-phosphofructokinase 1)
- tpiA (triose-phosphate isomerase)
- rpiA (ribose-5-phosphate isomerase A)
- rpe (ribulose-phosphate 3-epimerase)
- pykF (pyruvate kinase 1)
- gpmA (2,3-bisphosphoglycerate-dependent phosphoglycerate mutase)
- nadK (NAD kinase)
- mdh (malate dehydrogenase)
- gnd (6-phosphogluconate dehydrogenase, decarboxylating)
- pncB (nicotinate phosphoribosyltransferase)
- pfkB (6-phosphofructokinase 2)
- talA (transaldolase A)
- pgi (glucose-6-phosphate isomerase)
- nadC (quinolinate phosphoribosyltransferase (decarboxylating))
- nadD (nicotinate-nucleotide adenylyltransferase)
- tktA (transketolase 1)
- ytjC (putative phosphatase)
- pgl (6-phosphogluconolactonase)
- pykA (pyruvate kinase 2)
- nadR (DNA-binding transcriptional repressor/NMN adenylyltransferase NadR)
- sthA (soluble pyridine nucleotide transhydrogenase)
- pntB (pyridine nucleotide transhydrogenase subunit beta)
- talB (transaldolase B)
- pgk (phosphoglycerate kinase)
- feaB (phenylacetaldehyde dehydrogenase)
- xapA (xanthosine phosphorylase)
- pntA (pyridine nucleotide transhydrogenase subunit alpha)
- alsE (D-allulose-6-phosphate 3-epimerase)
- eno (enolase)
- glk (glucokinase)
- gapA (glyceraldehyde-3-phosphate dehydrogenase A)

GO term: nicotinamide nucleotide metabolic process
The chemical reactions and pathways involving nicotinamide nucleotides, any nucleotide that contains combined nicotinamide.
Identifier: GO:0046496
Synonyms: nicotinamide nucleotide metabolism
Parent terms: is a nucleotide metabolic process; is a pyridine-containing compound metabolic process
Child terms with annotated genes: glycolytic process (15); NADP+ metabolic process (17); nicotinamide nucleotide biosynthetic process (11); NAD+ metabolic process (12)
